Organism: Homo sapiens
Source: ChEA3, GTEx co-expression library
Content: the 300 genes whose expression follows the factor's most closely across GTEx samples

Co-expressed genes (300):
DHX34, CLK3, SAP25, PPP1R35, TEPSIN, TMUB2, CCDC159, ARMH1, NDOR1, TOR2A, DEF6, ZNF18, LPAR2, MIIP, NARF, ZNF746, STX5, CNPY3, LRCH4, ARID3B, CCDC61, TRAPPC14, OGFOD2, STXBP2, FGD3,
POLL, CRTC2, PHF12, RAD9A, ELL, MXD3, PSTPIP1, DCAF15, WAS, GRK6, WASH2P, PRAM1, IGFLR1, GPSM3, TMEM86B, HBB, ZC3H3, GALNS, FHIP1B, CXorf65, PRMT2IP, CEACAM3, RIN3, TSEN34, ZBTB17,
ARHGAP9, MTMR3, GMIP, TACC3, ZNF839, HBA2, SIGLEC7, ZNF394, APOBR, CTDP1, PILRA, GPR108, CFP, EFHD2, BIN2, AOAH, PRR14, ADAM8, PPP4C, CNOT3, ABHD16B, TMCO6, DEDD2, OXER1, ZNF276,
NINJ1, NT5DC4, SCML4, SHISAL2A, C3orf86P, ADGRG3, GPR18, TBC1D10C, SPI1, PPCDC, CDK3, VNN3P, C19orf38, ZDHHC18, NME8, RNF166, UNC13D, VAV1, ARRB2, TMEM234, CACNA2D4, ACAP1, RHOG, AMDHD2, MYO1F,
LILRB3, CDA, MEFV, XPO6, LSP1, TOP3A, CD300LF, PELATON, RFX1, GRAP2, DUS2, UNC119, CORO7, ARHGAP25, TSSK3, ATXN7L1, LINC00937, LST1, ITGB2-AS1, FRAT2, LRRC25, FMNL1, XKR8, TLE3, SIRPB1,
TRMT2A, NCR1, RPS6KA1, STX10, ATG16L2, RAB43, LINC00528, C3orf62, UIMC1, NSUN7, RGL4, MTX1, NCF4, SLC12A9, ARHGAP45, SHKBP1, CYTH4, NCKAP1, PADI4, ANKRD13D, DOK3, HLA-B, BANP, SNX20, HCST,
SLC9A8, TYROBP, SIGLEC5, RARA-AS1, ZNF707, RNF167, OSCAR, ZNF687, RASGRP4, GMEB2, GABARAP, NCF2, PCED1B-AS1, CD300LB, EFCAB8, CYBC1, ZNF44, TREM1, SIRPG, DENND1C, STK16, PIK3CG, CD300C, PFKFB4, ARSA,
PARP10, NCF1B, TAGAP, ZBP1, LILRA1, ICAM3, TREML3P, CEACAM21, JAK3, SIPA1, ADGRE3, CWF19L1, SELPLG, THEMIS2, OGFR, NFE2, RGS19, LIMD2, NADK, RAC2, HCK, R3HDM4, GFI1B, CLEC4A, AGTRAP,
CSNK1A1L, DPEP2, CD300A, IL2RG, PSENEN, CCNJL, ZNF467, CCS, EXOSC4, FRAT1, PHOSPHO1, VSTM1, ZNF200, LILRA2, ANXA2R, PCBP1-AS1, JAML, LINC02481, PIK3R5, RBM23, C5AR2, TCIRG1, R3HCC1L, LILRA6, POLM,
TNFSF8, S100Z, C1orf162, ASB16-AS1, MCTP2, FERMT3, MEI1, SIGLEC14, STK10, DOK2, UBASH3A, NCF1C, RNASEK, LILRB2, XAB2, NRM, USF1, FAM53C, TBXAS1, ARAP1, UBXN11, APBB1IP, LINC00174, ARHGAP15, SEMA3F-AS1,
CYBA, ABHD16A, SLC35H1, NCF1, FCN1, CD244, ST20, ZGPAT, QTGAL, IL12RB1, LCP2, CCDC97, TRABD, YJU2B, FOXP3, METTL23, CLDND2, GP9, FGR, MBOAT7, RAB24, MEF2B, PGS1, TMIGD2, METTL25B,
CD33, STRADA, PPM1M, CST7, ITGAX, TRAF3IP3, GPR141, CDC42SE1, ARL11, RNF149, ZNF586, TSPAN32, GLT1D1, HBD, FAM117A, SLC26A8, SUSD3, CSF2RA, ING1, TNFRSF10C, H2BC11, LAPTM5, CKLF, CD2, C14orf93

Transcription factor: ZBTB48 (zinc finger and BTB domain containing 48)
